Gene set: Lidocaine
Species: Homo sapiens
Database: Harmonizome dataset CTD Gene-Chemical Interactions
Description: The monocarboxylic acid amide resulting from the formal condensation of N,N-diethylglycine with 2,6-dimethylaniline. (Chemical Entities of Biological Interest Ontology, CHEBI_6456)
Link: http://ctdbase.org/detail.go?type=chem&acc=D008012
Set type: chemical
Association: gene-chemical associations by manual literature curation
Measurement: association by literature curation

Genes (45):
- KNG1 (kininogen 1)
- ITGAM (integrin subunit alpha M)
- IL13 (interleukin 13)
- FOS (Fos proto-oncogene, AP-1 transcription factor subunit)
- SCN4A (sodium voltage-gated channel alpha subunit 4)
- TNF (tumor necrosis factor)
- ITGB2 (integrin subunit beta 2)
- CALCA (calcitonin related polypeptide alpha)
- SLC22A2 (solute carrier family 22 member 2)
- SLC22A5 (solute carrier family 22 member 5)
- ORM1 (orosomucoid 1)
- SLC22A4 (solute carrier family 22 member 4)
- S100A9 (S100 calcium binding protein A9)
- CYP1A2 (cytochrome P450 family 1 subfamily A member 2)
- KCNK18 (potassium two pore domain channel subfamily K member 18)
- SELL (selectin L)
- CXCL8 (C-X-C motif chemokine ligand 8)
- SCN5A (sodium voltage-gated channel alpha subunit 5)
- SLC6A2 (solute carrier family 6 member 2)
- SLC22A3 (solute carrier family 22 member 3)
- S100A8 (S100 calcium binding protein A8)
- IL6 (interleukin 6)
- MAPK1 (mitogen-activated protein kinase 1)
- CYP3A4 (cytochrome P450 family 3 subfamily A member 4)
- TGFA (transforming growth factor alpha)
- SULT1A1 (sulfotransferase family 1A member 1)
- SLC22A16 (solute carrier family 22 member 16)
- SULT1B1 (sulfotransferase family 1B member 1)
- TRPV1 (transient receptor potential cation channel subfamily V member 1)
- SLC22A1 (solute carrier family 22 member 1)
- IL4 (interleukin 4)
- MAPK3 (mitogen-activated protein kinase 3)
- CYP3A5 (cytochrome P450 family 3 subfamily A member 5)
- TRPA1 (transient receptor potential cation channel subfamily A member 1)
- PRKCG (protein kinase C gamma)
- POMC (proopiomelanocortin)
- LGALS1 (galectin 1)
- CCL2 (C-C motif chemokine ligand 2)
- KCNK9 (potassium two pore domain channel subfamily K member 9)
- KCNH2 (potassium voltage-gated channel subfamily H member 2)
- CASP3 (caspase 3)
- NR1I2 (nuclear receptor subfamily 1 group I member 2)
- CASP9 (caspase 9)
- ORM2 (orosomucoid 2)
- HMGB1 (high mobility group box 1)
